Transcription factor: KDM5B (lysine demethylase 5B)
Species: Homo sapiens
Database: ChEA3 tissue library, adipose
Content: genes co-expressed with the factor in samples of this tissue

Co-expressed genes (300):
ENTPD7, PCDHGB4, POLR3D, PAPPA, PTK7, TRAM2, P4HA2, SLC2A10, MINAR1, B3GNT9, LMAN1, FKBP10, SEC31A, HIF1A, ZMAT3, GPX8, P3H1, SCRN1, SEC24D, TMEM263, ZNF286A, IGF2BP2, LPAR1, DZIP1, YEATS2,
CALU, ZNF497, COL1A2, WEE1, TMEM39A, POPDC3, FN1, BCAT1, ALDH18A1, COPB2, SLC38A2, SLC35F5, MAP1A, EVC, MAN2A1, RAI14, SIX4, CERCAM, TCP11L1, ELOVL4, SPOCK1, FAM114A1, PCDHGB5, GALNT10, SPTY2D1,
ATP8B2, MMP14, P4HA1, PRKCA, FAS, P3H4, MEIS3, TXLNA, POLH, TRIM32, COL5A2, LAYN, JAM3, GLIS3, ARSJ, FAP, SH3BP4, NUDT11, KIF3C, COL3A1, TENM3, S1PR2, POGLUT2, AP4E1, TLCD5,
TSPAN5, GTF3C4, DEPDC7, BASP1, CHPF2, ZNF229, IKBIP, FAF2, TMED3, RAB23, ARMCX2, MTHFD1L, MYOF, MYO1E, WIPI1, ZNF516, FKBP14, ZNF425, NCS1, HEATR6, ARSB, EVC2, SEC61A1, P4HA3, G3BP2,
TP53BP1, PANX1, HDLBP, STT3A, TLCD3A, MORF4L2, CCDC8, LAMC1, FRMD6, HHIPL1, LRRC8E, CTH, ADAM10, FAM3C2P, BEND6, SMYD3, TPST1, FEZ1, PCDHGA11, TWSG1, LRP12, GTF3C1, QSOX1, TNFRSF10B, DDAH1,
MRC2, DPY19L1, USP46, HEPH, FAM171B, MMP2, ZSCAN23, UTP25, ANTXR1, KIRREL1, GLG1, PRRC1, URB1, COPB1, MAPK6, SH3PXD2B, CKAP4, DKK1, OSTC, C8orf88, VDR, SGMS2, GPR161, RAB11FIP5, PFKM,
AFAP1, SEC24A, EPRS1, YIPF5, NIPAL3, PYCR1, CDH11, P3H3, EXT2, TENT5A, EMILIN1, PTGS1, SUGCT, ADAM9, DDB1, MTHFD2, DLG5, PDIA5, CCDC74A, EMC1, HOMER1, SLC1A1, SLC9D1, SPATA18, CDK14,
FBXW8, GARS1, OSBPL3, UGDH, CDK6, ALPK2, NEK6, ZNF526, PLOD1, ABCC1, CLDN12, SMIM13, SMARCA1, CYP1B1, COL5A1, CPT1C, GZF1, UBFD1, PIP5K1A, ATRN, CLIP2, GPSM1, DSE, SFXN1, HYCC1,
ADAMTS2, WASF1, ELK1, USP35, THSD4, MAP4K4, SERPINH1, TBC1D19, TRAF4, GGN, SNX25, CAPRIN1, SH3PXD2A, MINPP1, NIPSNAP1, EPG5, CASTOR2, TRIM37, KIAA0513, PCDHGA4, MBOAT2, CPLANE2, VEPH1, SLC35B2, FBN1,
RAB34, ELL2, MTCL1, PRKD1, FLNC, GPR176, ZNF215, TGIF1, BAG2, NCDN, AEN, CNN2, CBS, TUSC3, ALDH1L2, FGF7, TMTC3, PTTG1IP, ZNF668, UCK2, RECK, KDM1A, PPAT, TPBG, NSF,
CAND1, LSM11, ZBED4, HSPA13, HAGHL, MPZL1, CBX6, FKBP7, MAGED1, DNAJC1, UGGT2, TXNRD1, PHTF1, ERCC6, DSP, RUNX2, RPS11P5, MCFD2, SAMD15, TPM4, SHROOM3, LOX, NAB2, TASOR2, TUT7,
COPG1, LRRC42, RP11-598P20.3, CLEC11A, RLIM, TBL2, DPY19L3, MAGED4, ASCC3, SLC31A1, THBS2, PLIN3, VASN, KBTBD6, NALCN, RASSF8, DKK3, MAGED4B, SGTB, ITGBL1, POLR3A, IARS1, TNPO1, UBE2Z, B3GALNT2
